PRUNE2 (Homo sapiens): relations recorded in curated interaction databases

PRUNE2 interacts with AKT1 (IntAct) [PMID 32814053]; APBB2 (IntAct) [PMID 32814053]; ATG9A (BioGRID) [PMID 34369648]; BAG6 (IntAct) [PMID 32814053]; BCL2 (BioGRID) [PMID 25611382]; BDNF (IntAct) [PMID 32814053]; CRYAB (IntAct) [PMID 32814053]; CTBP1 (IntAct) [PMID 31041561]; DYNC1H1 (BioGRID) [PMID 22863883]; DYNC1I2 (BioGRID) [PMID 22863883]; DYNC1LI2 (BioGRID) [PMID 22863883]; EIF2A (BioGRID) [PMID 22863883]; EIF3K (BioGRID) [PMID 22863883]; EWSR1 (IntAct/BioGRID/HPRD) [PMID 16189514]; FYN (IntAct/BioGRID) [PMID 28514442, 31413325]; GAPDH (IntAct) [PMID 32814053]; HLA-DRA (BioGRID) [PMID 33961781]; HNRNPL (BioGRID) [PMID 28611215]; HSP90AA1 (IntAct) [PMID 32814053]; HSPB1 (IntAct) [PMID 32814053]; HSPD1 (IntAct) [PMID 32814053]; HTT (IntAct) [PMID 32814053]; KLF11 (IntAct) [PMID 32814053]; LYN (BioGRID) [PMID 23503679]; MAP1LC3B (IntAct/BioGRID) [PMID 35044719].
PRUNE2 interacts with NDUFV3 (IntAct/BioGRID) [PMID 30021884]; OBSL1 (BioGRID) [PMID 31343991]; PDE2A (BioGRID) [PMID 33087821]; PECAM1 (IntAct) [PMID 32814053]; RCN3 (IntAct/BioGRID/HPRD) [PMID 16189514]; RPS24 (BioGRID) [PMID 22863883]; RPS26 (BioGRID) [PMID 22863883]; RPS5 (BioGRID) [PMID 22863883]; RPSA (BioGRID) [PMID 22863883]; SNX1 (BioGRID) [PMID 33961781]; SNX2 (BioGRID) [PMID 33961781]; SNX6 (BioGRID) [PMID 33961781]; SRC (IntAct/BioGRID) [PMID 28514442]; TTR (IntAct) [PMID 32814053]; UBE2K (IntAct) [PMID 32814053]; UBLCP1 (BioGRID) [PMID 33961781]; VIM (IntAct) [PMID 32814053]; VIRMA (BioGRID) [PMID 29507755]; WFS1 (IntAct) [PMID 32814053]; WSB2 (BioGRID) [PMID 37689310]; YES1 (IntAct/BioGRID) [PMID 28514442]; ZMYM1 (IntAct/BioGRID) [PMID 28514442].